# ZNF582 (zinc finger protein 582)

Organism: Homo sapiens
Source: TFLink, small- and large-scale evidence

Targets (55):
- PLEKHG2 (pleckstrin homology and RhoGEF domain containing G2)
- DYRK3 (dual specificity tyrosine phosphorylation regulated kinase 3)
- ARHGEF10 (Rho guanine nucleotide exchange factor 10)
- COPS8 (COP9 signalosome subunit 8)
- SYCE2 (synaptonemal complex central element protein 2)
- CUEDC2 (CUE domain containing 2)
- TMSB15A (thymosin beta 15A)
- TTLL9 (tubulin tyrosine ligase like 9)
- COX6B2 (cytochrome c oxidase subunit 6B2)
- B9D1 (B9 domain containing 1)
- MARK3 (microtubule affinity regulating kinase 3)
- SLC35A1 (solute carrier family 35 member A1)
- STX17 (syntaxin 17)
- PEX13 (peroxisomal biogenesis factor 13)
- GLIS2 (GLIS family zinc finger 2)
- TENT4A (terminal nucleotidyltransferase 4A)
- RCAN2 (regulator of calcineurin 2)
- PRELID3B (PRELI domain containing 3B)
- GPR161 (G protein-coupled receptor 161)
- CHCHD6 (coiled-coil-helix-coiled-coil-helix domain containing 6)
- PREX1 (phosphatidylinositol-3,4,5-trisphosphate dependent Rac exchange factor 1)
- MAST2 (microtubule associated serine/threonine kinase 2)
- PUS10 (pseudouridine synthase 10)
- TDP1 (tyrosyl-DNA phosphodiesterase 1)
- PCSK4 (proprotein convertase subtilisin/kexin type 4)
- ZNF675 (zinc finger protein 675)
- TIGAR (TP53 induced glycolysis regulatory phosphatase)
- ESR2 (estrogen receptor 2)
- RBM34 (RNA binding motif protein 34)
- GDF11 (growth differentiation factor 11)
- PHPT1 (phosphohistidine phosphatase 1)
- CHD1 (chromodomain helicase DNA binding protein 1)
- CLIC1 (CLIC family member 1)
- USP18 (ubiquitin specific peptidase 18)
- ZFX (zinc finger protein X-linked)
- GSS (glutathione synthetase)
- PTMA (prothymosin alpha)
- WDR83OS (WD repeat domain 83 opposite strand)
- CLDN23 (claudin 23)
- DDI2 (DDI proteasomal shuttling factor 2)
- TMEM192 (transmembrane protein 192)
- COX14 (cytochrome c oxidase assembly factor COX14)
- MMS22L (MMS22 like, DNA repair protein)
- CCNT1 (cyclin T1)
- RANGRF (RAN guanine nucleotide release factor)
- MFNG (MFNG O-fucosylpeptide 3-beta-N-acetylglucosaminyltransferase)
- TMSB15B (thymosin beta 15B)
- WDR83 (WD repeat domain 83)
- MAPK7 (mitogen-activated protein kinase 7)
- FARP1 (FERM, ARH/RhoGEF and pleckstrin domain protein 1)
- SDHAF4 (succinate dehydrogenase complex assembly factor 4)
- ASH2L (ASH2 like, histone lysine methyltransferase complex subunit)
- CHD2 (chromodomain helicase DNA binding protein 2)
- RUSC1 (RUN and SH3 domain containing 1)
- RNF19B (ring finger protein 19B)
